# TG(20:1(11Z)/20:3(5Z,8Z,11Z)/20:2n6)

Organism: Homo sapiens
Source: Harmonizome dataset HMDB Metabolites of Enzymes
Set type: metabolite
Association: protein-metabolite associations by manual literature curation
Measurement: association by literature curation

Genes (34):
LIPA, APOA1, MOGAT3, LIPE, PNLIP, MOGAT1, CD36, LIPC, PNLIPRP1, DGAT2, APOC3, PNLIPRP2, APOE, SLC27A1, CPT1B, MOGAT2, APOA5, APOB, APOA4, CPT1A, PNPLA4, PLB1, LIPG, LPL, LIPF,
P4HB, PNPLA3, CPT2, CES1, DGAT1, CETP, MTTP, MGLL, CEL

Link: http://www.hmdb.ca/metabolites/HMDB50534
